Organism: Homo sapiens
Source: Harmonizome dataset Pathway Commons Protein-Protein Interactions
Set type: interacting protein
Association: protein-protein associations from low-throughput or high-throughput protein-protein interaction data
Measurement: association by data aggregation

Genes (215):
DNMT1, DPY30, COPS7A, UBR5, MMS19, BABAM2, DCAF4, HUWE1, USP10, ZNF207, RFC4, GAB2, SUPT16H, EPS8, MCMBP, MTMR3, DARS1, LRPPRC, USP7, NSF, MAGED1, LRRC47, SLC25A13, PPP6R1, PSMC2,
GRB2, CPNE1, HNRNPA2B1, THAP5, TXNDC9, MCM5, ATG2A, DNM2, CAD, UIMC1, TRIM41, DOCK7, NOP53, GNAL, ARAP1, CAND1, PSMD1, MCM4, FUS, DDX39A, PSMD5, PSMC1, OPTN, BUB3, USP14,
PSMD7, PPM1G, TFG, KRT36, CLPX, DYNC1H1, RNF20, PBDC1, NUP98, FYB1, USP19, BAG6, TRIP12, GPT2, NOTCH2, UBR4, ELAVL1, SHMT2, PSMA7, CDK1, AASDHPPT, PSMC5, UBC, EIF4B, TIMM23,
MRPL53, PSMD14, DIS3, SMURF2, SRP68, COPS5, FBXO38, MICU1, CASK, COPS4, ANKRD28, GTF2I, PSMD10, COPS8, PRDX5, ATAD1, PARK7, TBKBP1, NFATC4, NRDC, CBL, PLEKHG1, PTPRA, PPIL4, RAD21,
CCDC6, VPS4A, SLC25A11, PSMC3, DNAJB1, UBA3, SEC16A, NDUFA10, YLPM1, WDR48, ALB, F7, PFAS, PSMD6, PSMA4, APC, COPS6, SPAG9, RANGAP1, RASSF8, PSTPIP2, ARHGEF2, DDOST, KRT33A, USP9Y,
THNSL1, ASAP1, COPS2, HSPG2, MIMS1, PSMD3, PPP6R2, RCN2, PRKAG1, FKBP8, UGGT2, UBXN1, SLIRP, GAB1, BAG5, PSMD11, PPP6C, BTK, RAE1, HLTF, ABRAXAS1, DHRS7B, CCNA2, RPN2, LCP2,
SSR3, SHC1, PSMD2, DDB1, PIK3R2, TTC28, ENTR1, PSMD12, PAAF1, AKAP1, VPS4B, CAPZA1, NAE1, GMPS, PSMC4, PPP1R9B, NCKIPSD, COPS3, SCML2, SMC3, DNM3, CAPZB, SSU72, LRRK1, NEK4,
CD2AP, UBASH3B, BARD1, SHKBP1, ACACB, MCM6, PLK1, HECTD1, LIN7C, PDHA1, PTPN11, CUL1, ANKRD44, MELK, FAM193A, KIF3A, CNOT1, ATP5PO, CRKL, SKAP2, TMX3, MCM2, BRCC3, ARF4, TBK1,
PIK3R1, KRI1, NDUFA5, PPP1R9A, ERP44, FBF1, SFXN4, EXOC8, TNKS, SNX18, CTTN, SMC1A, PHB1, CEP192, BABAM1

Gene set: FAM175B
family with sequence similarity 175, member B.  (NCBI Entrez Gene Database, 23172)
Link: http://www.ncbi.nlm.nih.gov/gene/23172
